UDP-N-acetylglucosamine-dolichyl-phosphate N-acetylglucosaminephosphotransferase activity
Schizosaccharomyces pombe, Gene Ontology annotations

Catalysis of the reaction: UDP-N-acetyl-D-glucosamine + dolichyl phosphate = UMP + N-acetyl-D-glucosaminyl-diphosphodolichol.

Identifier: GO:0003975
Synonyms: UDP-N-acetylglucosamine-dolichyl-phosphate N-acetylglucosamine-1-phosphate transferase activity
Parent terms: is a phosphotransferase activity, for other substituted phosphate groups
Aspect: molecular function
Evidence codes: IBA biological aspect of ancestor; IEA electronic annotation; IGI genetic interaction; IMP mutant phenotype

Genes annotated directly (1):
- gpt2 (UDP-N-acetylglucosamine--dolichyl-phosphate N-acetylglucosaminephosphotransferase): enables, IGI with SGD:S000000447 PMID:7893167; IMP PMID:9455919; IEA; IBA
